Relations of Homo sapiens TNFAIP8L2 in curated interaction databases, through Pathway Commons

TNFAIP8L2 interacts with AHNAK2 (BioGRID) [PMID 26186194]; BTRC (BioGRID) [PMID 32188758]; MAP3K7 (BioGRID) [PMID 33768585]; NPTN (BioGRID) [PMID 33961781]; RAC1 (IntAct/DIP) [PMID 22949657, 24274578]; RAC2 (IntAct/DIP) [PMID 22949657]; SRPK2 (BioGRID) [PMID 26167880]; TES (IntAct/BioGRID) [PMID 26186194, 28514442, 33961781].